microRNA set: microtubule plus-end (GO:0035371)
Species: Mus musculus
Database: miEAA, GO Annotations indirect mature

microRNAs (30):
- mmu-miR-129-2-3p
- mmu-miR-363-5p
- mmu-miR-129-1-3p
- mmu-miR-298-5p
- mmu-miR-34c-5p
- mmu-miR-34b-5p
- mmu-miR-546
- mmu-miR-101a-3p
- mmu-miR-144-3p
- mmu-miR-450b-5p
- mmu-miR-449c-5p
- mmu-miR-1946b
- mmu-miR-344e-3p
- mmu-miR-449b
- mmu-miR-34a-5p
- mmu-miR-9-5p
- mmu-miR-1946a
- mmu-miR-410-3p
- mmu-miR-101b-3p
- mmu-miR-340-5p
- mmu-miR-30e-5p
- mmu-miR-324-3p
- mmu-miR-190a-5p
- mmu-miR-344d-3p
- mmu-miR-709
- mmu-miR-129-5p
- mmu-miR-1931
- mmu-miR-449a-5p
- mmu-miR-7b-5p
- mmu-miR-17-5p
